Organism: Homo sapiens
Source: Harmonizome
curated annotations of genes with biological processes

semicircular canal formation: HOXA1
  The developmental process pertaining to the initial formation of the semicircular canal from the otic vesicle. This process begins with the regionalization of the vesicle that specifies the area where the vesicles will form and continues through the process of fusion which forms the initial tubes. (Gene Ontology, GO_0060876)
determination of dorsal identity: CER1, GREM1, NBL1, WNT8B
  Determination of the identity of part of an organism or organ where those parts are of the type that occur in the dorsal region. Identity is considered to be the aggregate of characteristics by which a structure is recognized. (Gene Ontology, GO_0048263)
regulation of neural retina development: DLL4, PTF1A, SIX3
  Any process that modulates the rate, frequency, or extent of neural retina development, the progression of the neural retina over time from its initial formation to the mature structure. The neural retina is the part of the retina that contains neurons and photoreceptor cells. (Gene Ontology, GO_0061074)
cervix development: LHX1
  The reproductive developmental process whose specific outcome is the progression of the cervix over time, from its formation to the mature structure. (Gene Ontology, GO_0060067)
negative regulation of sequestering of triglyceride: ABHD5, OSBPL8, PNPLA2, PPARA, PPARG, TREM2
  Any process that modulates the rate, frequency or extent of sequestering of triglyceride. Triglyceride sequestration is the process of binding or confining any triester of glycerol such that it is separated from other components of a biological system. (Gene Ontology, GO_0010891)
positive regulation of peripheral tolerance induction: CD274
  Any process that activates or increases the frequency, rate, or extent of peripheral tolerance induction. (Gene Ontology, GO_0002660)
cysteine metabolic process: CBS, CDO1, CTH, GCLC, GGT1
  The chemical reactions and pathways involving cysteine, 2-amino-3-mercaptopropanoic acid. (Gene Ontology, GO_0006534)
renal system segmentation: BMP4
negative regulation of extracellular matrix disassembly: CEL, CST3, DPP4, TGFB1
  Any process that decreases the rate, frequency or extent of extracellular matrix disassembly. Extracellular matrix disassembly is a process that results in the breakdown of the extracellular matrix. (Gene Ontology, GO_0010716)
valine metabolic process: ALDH6A1, BCAT1, BCAT2, HIBADH, HIBCH, HACL2
  The chemical reactions and pathways involving valine, 2-amino-3-methylbutanoic acid. (Gene Ontology, GO_0006573)
regulation of oligodendrocyte apoptotic process: GAS6
  Any process that modulates the frequency, rate or extent of oligodendrocyte apoptotic process. (Gene Ontology, GO_1900141)
postsynaptic neurotransmitter receptor internalization: AP2A1, AP2A2, AP2B1, AP2M1, AP2S1
negative regulation of eosinophil migration: CD300A, PTGER4
  Any process that stops, prevents or reduces the frequency, rate or extent of eosinophil migration. (Gene Ontology, GO_2000417)
hepatocyte differentiation: ANXA1, E2F7, E2F8, PCK1, PCK2, PROX1
  The process in which a relatively unspecialized cell acquires the specialized features of a hepatocyte. A hepatocyte is specialized epithelial cell that is organized into interconnected plates called lobules, and is the main structural component of the liver. (Gene Ontology, GO_0070365)
tRNA wobble adenosine to inosine editing: ADAT2
  The process in which an adenosine in position 34 of a tRNA is post-transcriptionally converted to inosine. (Gene Ontology, GO_0002100)
cellular response to dsDNA: EPG5, RIOK3
IMP catabolic process: NT5C1A, NT5C2, PNP, SORD
hemoglobin biosynthetic process: ALAS1, ALAS2, INHA, INHBA
  The chemical reactions and pathways resulting in the formation of hemoglobin, an oxygen carrying, conjugated protein containing four heme groups and globin. (Gene Ontology, GO_0042541)
regulation of motile cilium assembly: ZMYND10
plasma membrane raft assembly: CAV1, CAV2, CAV3, EMP2, FLOT1, PACSIN2
  The aggregation, arrangement and bonding together of a set of components to form a plasma membrane raft. (Gene Ontology, GO_0044854)
conversion of methionyl-tRNA to N-formyl-methionyl-tRNA: MTFMT
  The modification process that results in the conversion of methionine charged on a tRNA(fMet) to N-formyl-methionine-tRNA(fMet). (Gene Ontology, GO_0071951)
ADP metabolic process: AK5, BAD
  The chemical reactions and pathways involving ADP, adenosine 5'-diphosphate. (Gene Ontology, GO_0046031)
maintenance of mitotic sister chromatid cohesion: DSCC1, MAU2, NIPBL, RB1
  The process in which the association between sister chromatids of a replicated chromosome is maintained as chromosomes condense, attach to the spindle in a bipolar orientation, and congress to the metaphase plate during a mitotic cell cycle. (Gene Ontology, GO_0034088)
negative regulation of protein neddylation: COPS9, DCUN1D3, RPL11, RPL5
cellular response to staurosporine: CASP3, CASP6, CASP7, MTRNR2L5
  Any process that results in a change in state or activity of a cell (in terms of movement, secretion, enzyme production, gene expression, etc.) as a result of a staurosporine stimulus. (Gene Ontology, GO_0072734)
negative regulation of endothelial cell differentiation: FOXJ2, NOTCH4, SORD, ZEB1
  Any process that stops, prevents, or reduces the frequency, rate or extent of endothelial cell differentiation. (Gene Ontology, GO_0045602)
negative regulation of mitophagy: PINK1, TSC2
  Any process that stops, prevents or reduces the frequency, rate or extent of macromitophagy. (Gene Ontology, GO_1901525)
citrate transport: SFXN5, SLC13A3, SLC13A5, SLC25A1
  The directed movement of citrate, 2-hydroxy-1,2,3-propanetricarboyxlate, into, out of or within a cell, or between cells, by means of some agent such as a transporter or pore. (Gene Ontology, GO_0015746)
glycine betaine transport: SLC6A12, SLC7A6
positive regulation of collagen catabolic process: VSIR

Collection: GO Biological Process Annotations 2023
